Organism: Homo sapiens
Source: Enrichr library PFOCR Pathways 2023
Set type: genes read from a pathway figure of a published paper
Resource: https://pfocr.wikipathways.org/

Genes (11):
- A2M (alpha-2-macroglobulin)
- C1R (complement C1r)
- C1RA
- C1RB
- C1S (complement C1s)
- C1S1
- C1S2
- C2 (complement C2)
- C3 (complement C3)
- C4A (complement C4A (Chido/Rodgers blood group))
- C4B (complement C4B (Chido/Rodgers blood group))

Set: PMC7445374 F2
Study: PMC7445374
